Gene list: brucellosis
Species: Homo sapiens
Database: Harmonizome dataset GAD Gene-Disease Associations
Description: A primary bacterial infectious disease that is caused by the bacteria of the genus Brucella, when humans come in contact with contaminated animals or animal products or ingestion of infected food products. The disease has_symptom fever, has_symptom sweat, has_symptom headache, has_symptom back pain, has_symptom physical weakness, has_symptom joint pain and has_symptom fatigue. (Human Disease Ontology, DOID_11077)
Set type: disease
Association: gene-disease associations curated from genetic association studies
Measurement: genetic association by data aggregation from genome-wide association and other genetic association studies

Genes (17):
- LMPH1B (Lymphedema, hereditary, IB)
- PSMB9 (proteasome 20S subunit beta 9)
- TNF (tumor necrosis factor)
- FCGR2A (Fc gamma receptor IIa)
- TAP2 (transporter 2, ATP binding cassette subfamily B member)
- TLR4 (toll like receptor 4)
- MICA (MHC class I polypeptide-related sequence A)
- IL10 (interleukin 10)
- IL1RN (interleukin 1 receptor antagonist)
- TGFB1 (transforming growth factor beta 1)
- IL4 (interleukin 4)
- TAP1 (transporter 1, ATP binding cassette subfamily B member)
- IL6 (interleukin 6)
- IFNG (interferon gamma)
- SLC11A1 (solute carrier family 11 member 1)
- CCR5 (C-C motif chemokine receptor 5)
- PSMB8 (proteasome 20S subunit beta 8)
